Organism: Arabidopsis thaliana
Source: Gene Ontology annotations
Aspect: biological process
Evidence codes: IMP mutant phenotype

Genes annotated directly (1):
- CRY1 (cryptochrome 1): acts upstream of or within, IMP PMID:20668058

Further genes annotated to more specific terms (20):
- PFT1 (phytochrome and flowering time regulatory protein (PFT1))
- HFR1 (basic helix-loop-helix (bHLH) DNA-binding superfamily protein)
- PHYB (phytochrome B)
- PHYD (phytochrome D)
- JAR1 (Auxin-responsive GH3 family protein)
- NDPK2 (nucleoside diphosphate kinase 2)
- PHYA (phytochrome A)
- PHYC (phytochrome C)
- EID1 (F-box family protein)
- PIL6 (phytochrome interacting factor 3-like 6)
- PP7 (serine/threonine phosphatase 7)
- SRR1 (sensitivity to red light reduced protein (SRR1))
- PAT1 (GRAS family transcription factor)
- FHY3 (far-red elongated hypocotyls 3)
- PKS1 (phytochrome kinase substrate 1)
- PHYE (phytochrome E)
- ELF3 (hydroxyproline-rich glycoprotein family protein)
- SCL21 (SCARECROW-like 21)
- ROC1 (rotamase CYP 1)
- AFR (Galactose oxidase/kelch repeat superfamily protein)

GO term: detection of light stimulus
The series of events in which a light stimulus (in the form of photons) is received and converted into a molecular signal.
Identifier: GO:0009583
Synonyms: detection of light
Parent terms: is a response to light stimulus; is a detection of external stimulus; is a detection of abiotic stimulus
Child terms with annotated genes: phototransduction (20); detection of visible light (5)
